prepupa
Homo sapiens, Harmonizome dataset TISSUES Text-mining Tissue Protein Expression Evidence Scores

1: An inactive stage just before the pupa in the development of certain insects. 2:The form of an insect in this stage. (BRENDA Tissue and Enzyme Source Ontology, BTO_0001110)

Set type: tissue
Association: protein-tissue associations from automated text-mining of biomedical literature
Measurement: association by text-mining

Genes (55):
- SP140 (SP140 nuclear body protein)
- RING1 (ring finger protein 1)
- SOX14 (SRY-box transcription factor 14)
- DDX20 (DEAD-box helicase 20)
- PGLYRP2 (peptidoglycan recognition protein 2)
- TOR1A (torsin family 1 member A)
- TREH (trehalase)
- ACP3 (acid phosphatase 3)
- DLST (dihydrolipoamide S-succinyltransferase)
- YJU2B (YJU2 splicing factor homolog B)
- COL6A3 (collagen type VI alpha 3 chain)
- LSM4 (LSM4 homolog, U6 small nuclear RNA and mRNA degradation associated)
- GHDC (GH3 domain containing)
- SPTB (spectrin beta, erythrocytic)
- DDC (dopa decarboxylase)
- XDH (xanthine dehydrogenase)
- NR6A1 (nuclear receptor subfamily 6 group A member 1)
- HMGB3 (high mobility group box 3)
- KMO (kynurenine 3-monooxygenase)
- HDAC7 (histone deacetylase 7)
- SCN10A (sodium voltage-gated channel alpha subunit 10)
- PDHX (pyruvate dehydrogenase complex component X)
- ADH1A (alcohol dehydrogenase 1A (class I), alpha polypeptide)
- POLDIP3 (DNA polymerase delta interacting protein 3)
- HTRA2 (HtrA serine peptidase 2)
- OPA1 (OPA1 mitochondrial dynamin like GTPase)
- LGALS4 (galectin 4)
- PAM (peptidylglycine alpha-amidating monooxygenase)
- IMMT (inner membrane mitochondrial protein)
- DDX19B (DEAD-box helicase 19B)
- GLO1 (glyoxalase I)
- SRI (sorcin)
- NPS (neuropeptide S)
- HSPA9 (heat shock protein family A (Hsp70) member 9)
- COLQ (collagen like tail subunit of asymmetric acetylcholinesterase)
- LAP3 (leucine aminopeptidase 3)
- FUT2 (fucosyltransferase 2 (H blood group))
- FOXL2 (forkhead box L2)
- NR1I3 (nuclear receptor subfamily 1 group I member 3)
- NOTCH1 (notch receptor 1)
- SPTA1 (spectrin alpha, erythrocytic 1)
- IVD (isovaleryl-CoA dehydrogenase)
- APAF1 (apoptotic peptidase activating factor 1)
- PPP1R12A (protein phosphatase 1 regulatory subunit 12A)
- NR1I2 (nuclear receptor subfamily 1 group I member 2)
- ADCY2 (adenylate cyclase 2)
- MECOM (MDS1 and EVI1 complex locus)
- KLF10 (KLF transcription factor 10)
- HPGDS (hematopoietic prostaglandin D synthase)
- HSPA4 (heat shock protein family A (Hsp70) member 4)
- SERPINB1 (serpin family B member 1)
- FST (follistatin)
- CSN1S1 (casein alpha s1)
- ALPP (alkaline phosphatase, placental)
- REL (REL proto-oncogene, NF-kB subunit)
